Phenotype: abnormal right renal artery morphology
Species: Mus musculus
Database: Mouse Genome Informatics, Mammalian Phenotype annotations of single-gene genotypes
Description: any structural anomaly of the major vessel which arises off the side of the abdominal aorta, immediately below the superior mesenteric artery, and supplies the right kidney with blood
Identifier: MP:0011318
Parent terms: is a abnormal renal artery morphology

Genes whose perturbation gives this phenotype (2):
- Bmp5 (bone morphogenetic protein 5): Bmp5<se>/Bmp5<se> PMID:5692092; Bmp5<se-Ca>/Bmp5<se-Ca> PMID:5692092
- Foxc1 (forkhead box C1): Foxc1<ch>/Foxc1<+> PMID:5500588
